Endometrial Carcinoma
Homo sapiens, Enrichr library GeDiPNet 2023

Set type: genes associated with a disease
Resource: http://gedipnet.bicnirrh.res.in/

Genes (116):
RNF144B ZKSCAN5 AXIN1 ATXN2 BCL11A ATR CDH1 CHFR NBN MAX PTPRD SDHD BMPR1A CXCL8 EGFR HSD17B2 CPVL LINC02331 PIK3R2 MSH2 PLXNA3 SDHC CTNNB1 SSPN CHEK2
OR9Q1 LINC02523 PAWR AKR1B10 PTEN SDHB SOCS3 MLH3 SH2B3 CSMD2 PPP1R14C MAP3K4 FBXO11 KLLN DCN HNF1B POLE CHD4 ABCC9 FGFR2 PMS1 NF1 SRD5A2 MLH1 BRCA1
HOXA10 GREM1 ESR1 NRIP1 MYC SEMA3B PGR BIRC5 PIK3CA TSPYL2 PLPPR4 SRSF10 NTHL1 MSH3 EP300 STAR SEMA3F MSH6 LASP1 NCAM2 EIF2AK4 CDKN1C CYP19A1 EEFSEC HOXA11
JAZF1 NAV3 ZEB1 MUTYH MIR200C BPTF IGF1R RNF43 AKR1C1 CCND1 BRCA2 ARID1A EXT1 SULT2B1 MTHFR EVI2A AKR1C3 NFE2L2 SUZ12 CCL2 ESR2 VEGFA LINC00824 SEC23B SPOP
TNFSF10 CUX1 LINC02451 AKT1 CYP11A1 SKAP1 AKR1B1 POLD1 SIX1 FH PPARG RAD21 EZH2 FCHSD2 PMS2 FBXW7
